# mir-8

Organism: Mus musculus
Source: miEAA, miRBase Family precursor

microRNAs (5):
mmu-mir-141, mmu-mir-200a, mmu-mir-200b, mmu-mir-200c, mmu-mir-429
